Organism: Drosophila melanogaster
Source: FlyEnrichr library GO Biological Process GeneRIF
Set type: genes linked to the term through PubMed papers that mention both

Genes (18):
- Acf (ATP-dependent chromatin assembly factor large subunit)
- ALiX (ALG-2 interacting protein X)
- AMPKalpha (AMP-activated protein kinase alpha subunit)
- aub (aubergine)
- bel (belle)
- eyg (eyegone)
- InR (Insulin-like receptor)
- Madm (MLF1-adaptor molecule)
- Pak (p21-activated kinase)
- Rbfox1 (RNA-binding Fox protein 1)
- shrb (shrub)
- Src64B (Src oncogene at 64B)
- mTor (mechanistic Target of rapamycin)
- woc (without children)
- Yp1 (Yolk protein 1)
- Yp2 (Yolk protein 2)
- Yp3 (Yolk protein 3)
- zfh1 (Zn finger homeodomain 1)

Gene set: germarium-derived female germ-line cyst formation (GO:0030727)
